Organism: Rattus norvegicus
Source: Gene Ontology annotations
Aspect: molecular function
Evidence codes: IEA electronic annotation; ISO sequence orthology

Genes annotated directly (6):
- Akr1c1 (aldo-keto reductase family 1, member C1): enables, ISO
- Akr1c14 (aldo-keto reductase family 1, member C14): enables, IEA
- Akr1c2 (aldo-keto reductase family 1, member C2): enables, ISO
- Akr1c3 (aldo-keto reductase family 1, member C3): enables, ISO
- Dhrs4 (dehydrogenase/reductase 4): enables, IEA
- Hsd17b7 (hydroxysteroid (17-beta) dehydrogenase 7): enables, IEA

GO term: 3-alpha-hydroxysteroid 3-dehydrogenase [NAD(P)+] activity
Catalysis of the reaction: a 3alpha-hydroxysteroid + NAD(P)+ = a 3-oxosteroid + NAD(P)H + H+.
Identifier: GO:0140169
Parent terms: is a steroid dehydrogenase activity, acting on the CH-OH group of donors, NAD or NADP as acceptor
